Set: basolateral nucleus, right
Species: Homo sapiens
Database: Harmonizome dataset Allen Brain Atlas Adult Human Brain Tissue Gene Expression Profiles
Set type: tissue
Association: gene-tissue associations by differential expression of gene across tissues
Measurement: gene expression by microarray

High expression (906):
APOA4, NECAB1, UTS2B, LOC100129291, SCN11A, OPN4, TRIM14, FLJ45248, LSM3, ARPC3, CPE, TMED6, SEL1L, LOC392145, RAC2, MOXD1, KCTD4, ADRB3, PSMA2, NKAIN3, OR6Q1, ACTRT1, ADGRL3, NPR1, PEBP1,
SRSF6, OPRK1, OCM2, SPANXN5, SPINK9, LOC100287015, KRTAP10-7, SLC22A20P, OR7E5P, MPC2, SLC4A11, ZFP69, NBR2, RANBP3L, CD300A, ZNF649, GABARAPL3, MIR9-2HG, ENDOU, CANX, NDC1, MGST1, IPPK, CLPS, DCSTAMP,
OR2M2, RPL32, WDR3, COMMD6, SNRNP27, CCNH, SLC7A11, TAF9, RPL26L1, FOXB1, ATP6V1E2, NCAPG2, RHCE, CXADR, ICE1, PPP6C, ADI1, TUSC1, SLC25A35, OR11H4, TRIM24, ZNF277, CLDN22, FBLN5, SERP1,
OR5M9, GPR137B, CDSN, IGFN1, VSIG4, TRIQK, MBD4, DSP, C1DP3, UBXN2B, UBXN8, SELENBP1, ACKR3, GAST, GABRA2, HACD4, TM2D1, TAF7L, TDRD5, ETNPPL, CYP4F11, CCDC6, TPT1P13, ATP4B, PI15,
GSKIP, FOLR2, PSTK, ZDHHC12, ZC3H12B, PTGER3, C1orf53, PDGFC, CAPRIN1, TBX19, RTP5, PNPLA5, A1BG, UCHL3, IL33, PDCD4, SLC6A16, HCFC2, UBR3, XKRX, SEC63, TMEM254, LIPT2, XRCC6P5, HSBP1,
MAMDC2, POLR1F, LYVE1, LEFTY1, NIFK, LOC100131482, WDR17, HNRNPR, B3GNT2, CMSS1, ZSCAN5B, DCAF17, LHFPL5, ARHGAP6, LCE4A, PPCS, FAS, RNF32-DT, NEU2, BCL2L10, FAM162A, UBQLN2, KIFBP, MPL, PNPLA8,
ABHD17C, ICAM3, KIF12, ATP6V1H, SLC17A3, TMEFF2, FUOM, PTRH1, KRTAP11-1, TMEM80, NCKAP1, KLF15, PIK3C2A, NDUFS5, LINC00602, TRUB1, MYCL, LOC644794, CCPG1, AP1M2, YWHAZ, TXNL4A, KCNJ5-AS1, KCNJ15, LOC393078,
HTR3A, TMEM215, ATP2B4, SIMC1, UGT1A9, IL6, P2RY12, NPY1R, TNP2, P2RY8, STARD7, NRCAM, EIF3M, IL12RB1, MRGPRD, TMEM252, PTGER4, RECK, ANKRD13C-DT, CFD, TMEM243, EBI3, CAMLG, MYB, SLC25A5-AS1,
TAMM41, GPR160, DRD1, CNN3, TBXT, MYCN, FAM8A1, FGF21, ZC3HAV1L, UBE2E2, SPACA1, NLRP6, HSD17B6, LOC390282, CDCA7, PIANP, TGIF2LY, HAND1, BEX1, CACUL1, SERINC1, NDUFB6, FCGR1BP, SEPTIN14, WFDC12,
CES5A, ZC3H10, UROS, LOC729739, GPR34, DYNC2LI1, GSC2, ADM5, ANOS1, PTGER2, KDM1B, PTPRZ1, STT3B, MTHFD2L, NPHS1, NHSL2, SUMO3, FAM161A, RNASEH2B, OR8H2, ARPC3P3, OR1D2, EEF1A1P32, THAP12, KRTAP10-2,
NPY5R, GNA14, PYY, NAT8B, LINC00852, BPIFB2, CNOT7, UPK3A, RGS18, CYP2B6, TRAPPC6B, SYNPR, PKIA, CXADRP3, CLEC4A, MT1A, TMEM106B, LOC728673, ORC5, CDH1, NBPF4, LOC100288929, GP1BA, UTP15, SMC4,
SPATA1, SPRYD7, ZZZ3, ANKRD19P, SLCO1C1, LINC02694, ADGRB3, TPT1P8, BOLA1, IFT25, ATP5PB, PGAP3, SNRPEP4, NLRC5, SLC6A18, ABCE1, RAB11FIP2, CCR1, TRAPPC13, RAP1GAP, DCLK3, CLUL1, LPAR5, CXCR5, ADGRA3,
CUTA, HS6ST2, FAM229B, KIRREL2, KLRC2, TMEM150B, KRTAP6-1, OR2AT4, ACTR3C, DLEU7, PLAAT2, UBE2D2, DNAJC19, DUOXA1, CCDC77, PPP1R1A, ANKRD26, FAM241A, PLB1, DYNLL1, LRG1, RTN4RL2, PRDM12, INTS5, LOC650157,
ZNF665, PGA3, NEBL-AS1, RBPMS2, NAF1, OMG, CHL1, GPAM, EPCAM, PP14571, CUL5, SBF1P1, LPAR4, ZBTB42, UBR7, CCDC71L, TMEM14EP, TRMT5, SLITRK2, ALKAL2, SMKR1, LINC00479, IGSF23, BPNT1, ACTR2,
PLA2G4F, ACCSL, ATP13A5, RPL36A, PLPPR2, MRPS16, OR6T1, LAMP5, NAA30, NXNL1, SOWAHA, SLC44A2, FAT4, LOC646719, C22orf39, GPR88, B9D1, C1D, PTPN13, FERMT2, NUDT11, TATDN2, KCNJ1, TNNI3, GSPT1,
S100A9, METTL26, C2, ADORA2A, CD36, EFCAB12, C1orf94, BTG3, FAM120AOS, PTER, SLC2A13, ADD3, DEFB121, CLDN10, FKBP1A, DPM2, ZDHHC19, DNAJC25-GNG10, PSENEN, RPA2, ZNF799, ZNF530, IGSF10, KRT32, TRIM10,
MMP28, RRP9, TMEM272, PPP1R3G, PON2, RYBP, RPL37, SNX2, SEC11C, PI3, LOC100289060, RPRM, PLEKHF2, FCGR1A, AARD, NSA2, NUTM2F, SUB1, CASP7, ADGRV1, FRG1, KDM4D, SLC30A9, RPL23AP82, NDUFAF8,
AMZ2P1, KIF22, H6PD, GGNBP1, ANHX, PLAAT1, USP25, ANKRD33B, MAP3K5, CFL1P1, KLRC1, LINC00671, CCDC178, ZNF517, PNO1, NATD1, LINC01548, KLHDC7B, NTMT2, GPD2, ZBTB9, TG, GNAL, PARVA, MYCNOS,
CCDC43, MAT1A, PRLHR, OR7E91P, TMEM238, ACVR1C, TMEM47, LENG9, TYMS, LOC100131360, POLR1B, GORASP2, ACSM2B, GGPS1, ADIRF, LRTOMT, PLPPR4, LOC554207, DEFB129, PRR34, OR2A1, ZNF648, GUCY1A1, ANGEL2, USP46-DT,
ATP8B4, WASHC3, F12, DUS4L, STRA6, LYRM9, RDH14, LOC441052, EXOC8, ARF4, ZNF737, RPL29P2, CFAP20DC, XIRP2, SRSF2, CMTM2, DYNLT2B, KCNG3, PCSK7, ANKRD20A11P, LGI4, FOXB2, FASTKD3, CYTOR, DNAJC24,
SETDB2, DYDC2, TMEM97, PRM3, RHOT1, CXCL17, CDC42EP2, LCE6A, RTL9, NDUFAF6, FAM171B, ZNF85, AQP8, GPR37, CCT6A, RIPK4, NBDY, OTOS, LOC100507530, SIRPG, FBXO43, IFT70A, MMD, AKAP14, SMIM22,
LOC646999, CCT6A2P, GRIA2, PSKH1, PTGES2-DT, NOTCH2NLA, TRMT13, COX7C, LOC100128164, TMEM263, ANO3, VIM, CADM2, PIH1D2, RFPL4A, MPDZ, SRP9, C2orf80, ZNF43, KPNA4, SLC14A2, TIPE3, FNIP1, UFM1, CCDC74A,
STOX1, DCTN1-AS1, SLC49A4, OR10A4, LOC286359, NUDT12, TMEM278, LINC00921, PTH2R, RPL23, UGT2A1, FUCA1, CLMB, NPY, KLF5, TSPAN16, PIK3R6, CRB3, LRRC75A, APLF, LINC00029, KRTAP20-3, LOC375196, ZNF26, CCDC74B,
UBE2S, FCGR3A, POLR2F, CNIH1, ST8SIA3, LINC00239, PALMD, ZNF860, BIN1, ZBED11, PPAT, ZNF185, FBLN2, SOAT2, RPL31, SLC1A2, ZNF479, ALDH6A1, C3orf38, CREG1, OR51S1, FOXO1, AMBP, TK1, LGALS2,
MESP1, ITGAV, CSMD3, LOC644762, KRTAP10-6, KRTAP23-1, MOB4, ALDH9A1, TSGA10IP, LRP12, ZNF667, CYP2D7, RPF2, COX11, LINC02877, LINC02897, GPR15LG, ACP6, AK5, TTYH1, LOC79999, C2orf81, POU2AF3, PEX7, SLC18A1,
ZNF229, CFAP263, KRTAP10-8, PRDM11, C11orf97, OR10W1, LINC00320, C1QL4, UBE2B, GPR150, RPLP1, SOWAHD, CENPW, RAP2B, LMO3, HTR1D, ASB12, SMIM30, CSGALNACT1, ZNF962P, HYKK, SLA, ZNF728, PIGV, HCAR3,
NPY2R, C6orf15, PXMP4, LINC02716, NR2F2, KLHL4, LOC344382, MAP4K1, NEK4, NCAM2, ITGAM, SNORD81, RFC5, BRD7P3, F9, LRATD1, ALKBH1, MRPS22, GCFC2, TMEM94, LOC100288911, HS2ST1, HMGN2P15, RPS23, PSORS1C2,
DBF4, CREBL2, SNAI3, SLC25A45, MCOLN3, LOC392352, OR1J4, NNAT, PLPP3, PLPPR1, HBQ1, DET1, LSM8, PTGDR, SLC25A47, PDE1B, BLCAP, CHMP3, RPL36, SMIM15, LRRC10B, DTWD1, RBM3, RAB10, FILIP1,
WWC2-AS2, BMPR1B, RCN1, STAM2, INHBE, PLAC4, CEP20, KL, LOC284600, WNK4, OR8J1, NUP133, COPS9, PAGE1, ZCRB1, DDX10, RNF181, FAM204A, DMWD, ACTN3, CCL18, OR5T3, RGS20, TIGD1, OR10H5,
DNAH2, LAMA3, ZNF765, ZNF733P, MRPL57, LGI1, RNF5P1, WBP11P1, NADK2, KMT2D, SOX9, GTF2F2, THNSL1, SMCR8, CDK17, MBOAT7, PPP2R2A, KRTAP10-11, SIVA1, SLC16A2, ALG10, SLC22A1, NXNL2, MYLK4, RPL13AP3,
TSNAX, PSAT1, CYBB, B4GALNT3, TFF2, HOXD11, TXLNG, ART3, CORT, MRC1, DHRS9, RGS14, TMEM68, STYXL2, WIF1, BBOX1, SMCR5, TRIM23, MOB1B, ELOA3P, CTSO, FBP1, PLA2G12A, AKR1B10P1, DHRS3,
DSEL, MAS1L, LINC00319, DENND10, SAMSN1, LOC342541, CRLS1, ZNF99, RFNG, LEMD3, ICMT, MTMR12, LY96, DDX54, KIR2DL4, SRI, FLJ37035, NIT2, ASB16-AS1, RTBDN, RAB40B, PLOD2, LOC440895, P2RY1, HCST,
SLURP1, ADCY7, CYP4A11, PIGK, ABHD13, PRSS35, IQSEC2, ENOX2, KIF20A, FAM181A, KLK4, SEMA3D, GGTA1P, GCSH, TSEN34, ITIH1, SRP19, RPS29, CEBPE, CAPZA2, CSTF1, FLJ36848, GNL3, STRN3, MYL5,
TBC1D28, ZNF431, PPT1, ADRA2C, KRT7, ZNF831, PITX2, SF3A2, C1QL2, ACVR2A, ATP5F1E, HACD2, OR1L4, FIBIN, CYFIP1, CACNA1B, RSPH9, H1-9P, SLC2A5, GJA1, SSB, CCDC47, TMPRSS5, RPL3L, ADH1C,
CENPS, ZNF626, ACTL7A, CFAP276, HNRNPC, ANGPTL6, ARB2A, CHMP1B, OBSCN-AS1, ULBP1, CEBPA, TDRD9, POLR2G, ZNF205, PPP2R3C, TSC22D1, JAG1, CCDC112, HS3ST3A1, S100A16, CALU, SEMA4B, NOPCHAP1, EPRS1, TSR1,
SESN1, MAB21L3, COMMD10, TRIP12, E2F2, TPD52L1, PRKCI, DOK1, LINC01554, ACKR2, ANXA7, CMC1, FIGNL1, IFT80, RUNX3, BCKDHB, GCLC, RTCA, RPL23A, YWHAQ, HPR, PLEKHA3, WDR81, SERPINF2, POM121L12,
SLC17A8, IL1RAPL1, CABP2, ALB, MFSD6L, HTR1B

Low expression (675):
ZCCHC3 LINC00304 HNRNPA0 TMEM69 CEBPD SEC14L4 LPCAT3 ZKSCAN2 MTG2 CCDC136 NCOA5 ZNF182 PCDHGA5 SMG9 LOC100134173 GOLGA2P5 HNRNPUL2 UST SMG6 RNF168 TAF1L KMT2A LENG1 GOLGA8J SNRNP40
BLTP3A KRT18 TNPO3 LOC442572 ACIN1 PPTC7 NME6 SLC25A15 TAF3 BMS1 NXPH3 ZBTB40 GAS6 ANKMY1 TRIM26 ATP6V0A2 PLCG1 ZNF696 ELP5 SPECC1L CROCCP2 LRRC37A4P MORC2 PECR SLC35G1
GALNT4 CNPY4 RGMA CCDC125 KLC4 MCF2L-AS1 CNKSR1 LBX1 FTSJ3 TAOK2 DUX4L15 MTMR3 COPS7B RPH3AL NOM1 GNL1 ZNF669 FASTKD1 FOXO4 ZNF385A ARHGAP39 LOC645181 HM13 ALG11 AVIL
RTL1 ARHGAP31 ZNF490 PDLIM2 CTNNBL1 NRIP2 ZBTB7B FAM193A DFFA HDAC8 TNIP1 KCNQ1OT1 DCUN1D3 NAT9 PMS2P5 CTIF MIDN NUP62CL HSPA1B LINC02907 INTS4P1 CADM4 GALK2 JARID2 F7
HYPK RPIA R3HCC1L PPCDC ZNF609 RASSF1 YJU2B SAFB2 ZNF124 SURF6 KDM4A TRIM52 GAREM1 JMJD7 CYBC1 JMJD6 SEPTIN9 ZBTB45 SNRNP48 MRPS5 FOXRED1 GPR39 RNF185 TLK2 SUPT6H
POLR2C AFF1 RUVBL1 TRAFD1 METTL22 LEO1 RUNX1-IT1 IL11 LOC731157 COLEC10 MAST2 METTL2A MYLK2 PITPNM1 CERK ZNF257 LYSMD1 NBPF8 LINC00999 FBXO42 TSPAN33 KCTD9 SMARCC2 SRCAP TTC21B
USP45 WASHC2A CEP250 MROH8 GATA4 ARFRP1 SYNE2 ACACB MIB2 TUBGCP5 CCDC9 CCDC116 ARHGAP11A WDR55 CYP4F35P DYNLT5 HNRNPA1P35 RBMX2 WHAMMP3 LOC441722 CDK10 PRR14 POU5F1 TNNC1 LOC220729
SPAG4 USP36 XPC RNF170 VGLL2 ARHGEF18 THG1L ARL17A FLYWCH1 GOLGA2P3Y YARS1 CARD11 TDRD1 RNF113A KRT18P65 PRSS33 SLC4A8 ADAT1 IFFO1 LRCH1 COQ8B ATP8B2 GSTA3 SAFB FADD
CLASRP THAP3 ZEB1 AS3MT ACADM VSIG10 CYTH2 MUM1 LOC401131 KRT8 ELMO3 ZBTB4 HMBOX1 MUC20 CXCL6 FGF6 UBQLN4 RALBP1 AXIN1 SNX29P2 CEP70 FLJ21408 FLT3 ZNF774 MECP2
PPP1R15B ZSCAN21 B3GALNT2 TCEA2 CNGA3 CARINH NBPF10 AIRIM GOLGA2P11 CCDC137 ARHGEF10L SLC5A6 GTF2IRD1 HNRNPAB ZNF654 CATSPERG DNAJA3 FLII IL4R KANSL2 STX8 AMOTL1 RABEP2 UBTD1 AGAP9
METTL16 CFAP184 SCAND2P OR51A7 GTF2H2B MARVELD1 MIGA2 UTP14A PDRG1 IER2 LOC100128108 PRPF19 ZDHHC5 YJU2 ZSCAN23 HELLS RBM28 EPB41L3 NSUN5P2 ARK2N ECRG4 ALAD TCOF1 GPN1 EDNRA
PRSS38 KCTD2 CTDP1 MEX3D UPP1 NPCDR1 MOB2 SMG5 HDAC5 STRADA CFAP53 BRI3BP PGPEP1 WDR27 TRMU H1-4 KRI1 TSC22D3 LOC100133091 FGF18 EWSR1 SGMS2 MKNK2 KARS1 LOC649305
DAXX CD3G CREB3 ARL5B SIX1 SMU1 RRAGC MNMIP1 GATD1 IRF1 FASN RUFY1 LOC100129616 NKAP CASC3 BCL2L13 MTFP1 CHD6 CDC37 CENPBD1P TXNRD2 TACC3 MYO18A RAB37 FLJ33534
SHLD1 RBM4 RCN3 GPLD1 ANKS3 KIR3DL3 HAUS5 MAGEA8 CLIP2 CPS1-IT1 SLC5A4 CCAR2 TTBK2 HES7 GAN CDK11A TMEM109 PPM1L KRT71 ABHD11 PMS2P3 BRD2 TAF8 WDR33 FLJ38668
NELFB HECA SDHA CCDC184 TEP1 LINC00937 FAM3A COX10 SRGAP2 MTND4P12 IGF1R BRD3 WWP2 HPSE NBPF11 PILRA ANKS1A STPG1 ITSN1 FASTKD5 ZNFX1 MRGBP SESN2 CBY1 MCMDC2
PDZD7 GBA2 MCC TRIP11 CLEC16A BET1L WDR83 SLC25A29 C3orf18 FBXW10 HSF1 FXR2 QNG1 HEATR4 N4BP3 DDX27 IPO7 KLHL34 ACP2 RBM33 PRSS27 CFAP418 CDRT4 GRIPAP1 ITSN2
LOC646670 LRRC37A17P XRRA1 AARS1 ST13P1 RNF146 VWA2 KEAP1 KIAA0232 PCDHGA2 ST8SIA1 KLHDC4 JRKL MFN2 PI4K2A MTRF1 GRIK4 TSPAN9 SHD ANKFY1 RBL1 ZNF175 CDC42EP5 QRICH2 FANCE
RBM19 RECQL5 STK35 ZFYVE19 SYNJ2BP TIRAP CALCOCO1 UCP3 DPP9 CRK PRKAR2A HIRIP3 ARG2 MICAL3 TDRP MAN1B1 AKR1E2 DMPK LETM2 DMKN NIPSNAP1 GTPBP2 DCUN1D2 GPANK1 MICAL1
SLC25A10 KCTD9P6 SPIRE2 BICD2 CAVIN4 TOM1 GTF2H4 RAMP3 MTARC1 NAV2 ATXN2 MRPL12 VTI1A MANBA DLG5 HDGFL2 AHSA1 EML6 ZNF445 CEP135 DDX23 VPS36 SP140 ELOVL6 PDCL3
CCDC183 MSTO1 GJC1 SEPTIN6 STK40 L3MBTL2 ERP44 ZNF543 PODXL2 SEMA3G PRR20A FAM13A-AS1 MROH5 SDHCP2 MRPL58 TUBA1C EXT2 TRAF3 DAPK3 ANAPC2 EXOSC6 NUMA1 IRF3 ODF2 RPUSD2
NGLY1 ARMS2 SETD1A LOC389765 CC2D1A EIF4G2 DES GOLGA2P10 INVS NUTM2E PDCL3P4 SNX25 EMSY SNRPGP15 CSK CEP131 IKBKB LOC100132705 TGM1 INTS4P2 DUSP1 EBF4 STAT5B TAS2R5 ZNF28
KIF4A GRK4 ANKRD23 INSR WNK2 PGS1 MTFR1L RPS19BP1 PLRG1 KCNJ4 VRK3 SLC38A10 HAUS4 ZNF880 C1RL ZNF585B ADCK2 VEGFA UNC5B-AS1 REXO4 SRSF9 TLE3 LINC01249 AKT1 CA1
FNDC5 ARL17B AQP7 STIP1 BMS1P12 TYW1B ILRUN SRD5A2 ZNF394 BEND7 TIMCCP1 KRT8P41 MAP3K11 ARHGEF16 THEM4 GON7 TINF2 VASH1 MMP24 SLC38A7 DNAJC7 ZYX TUBGCP2 NR2E3 NPIPA3
SMARCC1 STRIP1 UBA6 LMNB1 PAF1 SDHAP1 BTBD7 PCYT2 LOC100131471 PMS2P10 MMP14 FBXL12 RCC2 ACSL5 LRIG2 KDM2A GOLGA2 BANP LRRC37A3 LINC00632 DDX19B NAP1L6P FMNL3 TCEANC2 LINC00471
PLCB3 UVRAG SNX14 POLR3A ZNF554 PINX1 RFX5 ZNF641 F2 ATP6V0E2-AS1 CPN1 CARS2 TNR PRR14L FASTKD4 MAPDA HSPB7 LARS2 FOSL1 RANBP1 CASTOR3P USP20 RFLNA NOL12 TLCD3B
KLC2 ABCF2 STAP2 DNAJC21 EDN3 SEC16B PCDHGB3 DNAJC1 ADGRD1 INO80E POMT2 ATP6V1G1 TARS2 ATPSCKMT RBM6 DBNL OR2L3 CCDC144NL GIGYF1 TECTA DCLRE1C OR13C2 HSD17B7P2 GOLGA6L5P HARBI1
DDX3X PMS2P1 TTC39B USF2 LOC441268 COIL CS UBXN2A CRYBG1 JADE1 MPHOSPH8 COL4A4 DNAJC27 LOC389842 DNAAF2 GPS2 DMAC2 SPIC LRRFIP2 RET PGCKA1 SEPTIN7P9 PRDM1 KPNA5 SAAL1
